PEX11B (Homo sapiens): relations recorded in MSigDB transcription factor motif sets

PEX11B has its expression controlled by ELF2; HSF2; NFE2; NR1H3; RXRB; ZBTB14.